RAD21 (RAD21 cohesin complex component) (part 4 of 14)
Homo sapiens, GTRD 20.06

Method: at least one ChIP-seq meta-cluster of the factor in the promoter, -1000 to +100 bp from the transcription start site

Bound genes, continued:
YIPF7, ENSG00000235297, GPN1, ENSG00000234026, SSU72L6, AL353052.2, INF2, DERL3, LIMK1, B3GALT1-AS1, CUTC, IFT80, ENSG00000158747, KATNBL1, NDUFA7, MGAT4B, RAX, B4GALNT1, SEM1, ENSG00000244490, KDM6B, MIR1271, DLX4, AL136361.1, ENSG00000223653,
MYO1D, ENSG00000253120, ENSG00000270992, ENSG00000274245, MRPL28, RN7SKP30, ENSG00000237493, ZNF468, UGT2B17, ARRDC4, LOC644169, MT-TN, ENSG00000241022, ZNF320, ENSG00000227513, MTCO1P54, ENSG00000251484, DIAPH2-AS1, CMTM1, DYRK3-AS1, DOCK8-AS1, EIF4E3, HYMAI, NACAP2, PNRC1,
TMEM185B, MEGF6, PLEKHA1, NHLH2, ENSG00000259452, LINC01671, SRP9, LOC100129422, USP53, C1orf35, MIR34C, AC007496.2, IFI30, ENSG00000258674, DDX3Y, ENSG00000227371, ZNF474-AS1, RNU6-333P, RN7SL52P, LOC107984377, FLOT2, ENKD1, SMC5, RNU4-60P, TCL1B,
PLSCR3, ATP1A4, PRKCQ-AS1, ENSG00000277672, CCDC97, RBAK, CYFIP2, DNAJC18, SCGB1D4, RPL10AP4, ENSG00000218868, PCDH19, ENSG00000224324, ENSG00000199927, PLAG1, BICRA-AS2, PPM1E, NMRAL2P, RPP14, SETD3, ENSG00000228265, ENSG00000279166, RN7SL200P, MON1A, ATXN2-AS,
ENSG00000283179, CRB3P1, FHAD1-AS1, SLC7A5P1, RPL13P11, SNORA48, MTCO3P23, SHKBP1, POLR3A, SERPINA10, LINC00163, CIRBP, LINC00964, CACNA1C-IT2, CRLF2, MTCYBP27, MIR4505, ENSG00000278083, AC104564.3, IGHV3-63, AL161431.1, ALS2CL, LOC101927687, AC245164.1, QPRT,
FGF20, DRC11, AC135782.3, AC008655.2, ENSG00000237417, AP005137.2, LOC124906002, AC040174.1, ENSG00000268034, ENSG00000271714, COL4A3, RNY4P9, SNORD115-3, MATCAP2, AL590235.1, CRYBB3, LINC00682, AL160408.4, SRSF3, AC002128.2, GPBP1, MIR600HG, EIF5A2, CIMIP2C, ZBED3,
PPP6R3, KLF9, SNRNP200, CTF1, AC010729.2, CYP19A1, BX255925.1, MIR3193, ICMT-DT, AL590068.1, ENSG00000271697, ENSG00000271014, LSM11, RPS16P2, PAQR9, TRAV27, TRBV20-1, NFASC, ENSG00000185168, NRP2, CELF2-AS1, DEF8, ART4, PCTP, MYOM3,
AC022613.3, RNPC3-DT, FGF7, ENSG00000228737, LACTB, AC073578.2, PTPN1, ENSG00000228262, ARHGAP30, TMEM218, AL356859.1, TULP1, SRFBP1, TNFAIP1, MKKS, SLC44A1, SRGAP2, ENSG00000259609, ENSG00000255270, SNORD96A, MRPL42, AL031432.3, AC079763.1, OR51B5, ENSG00000279425,
PRELP, FOXB1, AC090023.2, HMGN4, MADCAM1, OLAH, SPHK1, ENSG00000256925, AC003965.2, ANGPTL8, AC079949.2, AC068672.3, GIMAP1, IMP3P2, TAF13P2, ENSG00000227773, RNU6-409P, PHKA1, LINC01947, LINC02160, SLC8A1, RNA5SP528, NETO1, AC105265.3, CHIT1,
ENSG00000235339, ENSG00000255138, ERGIC3, SLC2A11, NENF, SOX3, MIR4477B, RNU6-584P, AL589843.1, AP000317.1, YES1, PBK, LINC01104, LINC02347, PTDSS1, PHB1, MIR6801, LOC124905119, FAIM, AC100775.1, VCL, ENSG00000233575, ZNF425, DYDC2, ZNF101P2,
AL603839.1, ENSG00000257319, NF2, ARMH4, ADAT2, TM9SF1, AC092117.1, SOX1-OT, HLA-K, RBM15, RN7SL600P, SYN1, SEMA3B, CASC16, CXCR1, ENSG00000279572, RN7SL174P, ENSG00000278484, URM1, HERC2P2, RPL24, ENSG00000266981, RNF135, NEMP2, MRPS25,
B3GNT6, KIFC2, HOXA-AS3, ENSG00000279703, P2RX6, ZNF876P, ENSG00000278902, UQCRB-AS1, AC002470.1, ZFPM2, ASPG, KNSTRN, AC239802.1, MYH7B, RALA, ENSG00000255139, CRMP1, DMRTA1, ENSG00000267432, ADAMTS3, EHMT1, IKZF3, MYH9-DT, SNCG, ENSG00000234571,
ENSG00000279174, ENSG00000270558, AC080188.1, MC5R, SLC25A29, PRKAR1B-AS1, NDUFS4, ENSG00000257065, ERH, ENSG00000253288, SLC5A5, ENSG00000219387, AC009065.5, ZNF587B, ENSG00000268140, RNU6-407P, SDK1, PCCB, ENSG00000226944, AC243547.2, AP000997.3, RNU6-378P, FABP5, ENSG00000262304, CDR2L,
CCNB1IP1, FAM86GP, RNU6-942P, UNG, OPRK1, ZNF778-DT, ABCA8, SNORA2C, ENSG00000267773, ENSG00000215110, ENSG00000278382, ENSG00000235354, IGFL2, SCARNA2, SLC39A2, DNAJC10, AP001107.5, LOC100287243, AC007610.2, ARHGAP31-AS1, NAP1L4, IRAK4, ENSG00000270607, BICRAL, SCN8A,
ENSG00000244301, RNU6-1068P, ZDHHC18, RIN3, CNOT1, APP, CSF3R, CHI3L2, ONECUT1, AC012363.1, AC067751.1, OSGEP, PEX2, PRKAR1B-AS2, AFG2A, ENSG00000279613, AC243830.2, AC078883.2, MTCYBP28, COMMD9, DYNC1H1, ENSG00000231978, CCDC134, ENSG00000279713, ADSS1,
ENSG00000180150, GLULP4, AC072062.1, ENSG00000275395, AC005544.1, ENSG00000253330, LOC392266, MIR648, BPGM, DAND5, ENSG00000260174, LINC00856, SNORA70, HIGD2B, ENSG00000279684, ENSG00000226767, LOC645266, SULF1, ENSG00000278952, AL365295.1, SAMSN1, TESK1, CXCL8, MT1M, TRIML2,
ENSG00000257199, GPR75-ASB3, OSBP, ENPEP, METTL9, ETV1, UCK1, TNFSF13, MTND3P25, AL121612.1, ADRB3, LINC01091, AL159169.3, RASGRF2, LINC00564, PLCH2, ACLY, AL354836.1, ENPP6, CEP192, TJP2, COX6B1P7, ENSG00000263219, MIR744, NHLH1,
ZNF691-DT, TCF25, ENSG00000263870, RNA5SP384, FBXO17, IGSF22, LRRC26, AC025437.3, ENSG00000270811, MIR5093, MIR9500, ENSG00000231584, CPNE6, ENSG00000227706, CALB1, AL591623.1, CEACAM7, RBP2, ENSG00000274150, ENSG00000230160, ILF2, RPL19P18, MROH8, SLC7A2-IT1, AC239868.3,
ENSG00000258677, ARFGEF1, AC022706.1, PUS10, DDX50, ENSG00000267082, ERBB4, AC130895.1, KCNIP2-AS1, RNFT1, CASP8, RNU4ATAC16P, NUFIP2, ENSG00000278577, HLF, ENSG00000259378, NKD2, ZNF112, EML2, MIR8070, ENSG00000279076, ENSG00000212743, ATG4C, AC110023.1, ARL14EP,
AC009119.2, ENSG00000231245, SLC52A3, BCORL1, RPS3AP11, SRP14P2, RUMY2, CARHSP1, DCDC2B, ENSG00000228318, RNU7-95P, H3P41, ACVR2B-AS1, ENSG00000256155, ENSG00000237085, METTL14, RESF1, ESAM-AS1, POLR2J3-UPK3BL2, KPNA3, APPL1, LINC01926, AL645608.2, AC005609.5, COX7B2,
TEKTL1, ENSG00000172014, ENSG00000178596, FAM120B, DLL1, LOC124902568, ENSG00000180803, ENSG00000233117, NRP1, PINK1-AS, ENSG00000261647, ENSG00000249947, ENSG00000229932, AC068768.1, GSTA1, KCNMA1-AS1, AK9, ZNF652, ENSG00000237553, NPNT, BLOC1S6, ENSG00000213026, PRTG, TCF7L2, LINC00901,
VPS51P11, ADCY3, AL031587.2, BTN2A1, RPLP0, ENSG00000259750, CLCA2, ENSG00000251079, LINC01625, LINC01445, LINC01826, MCF2L, TEP1, MZT1, LIG4, ENSG00000231937, RB1CC1, GLRX5P3, ENSG00000257767, LINC01477, SUGT1, ENSG00000228076, PELO-AS1, LOC646870, RNU6-254P,
CHRM3-AS2, ENSG00000267581, RAB17-DT, ENSG00000258511, AC091917.3, SCN4B, CHCHD7, ENSG00000237249, LEMD3, MIR3170, SNAI3-AS1, ENSG00000254088, HMMR, ENSG00000279264, TRPV3, ATL1, AC005609.4, 7SK, RNU6-997P, ZZZ3, TLCD4-RWDD3, LOC124904542, SLC9A5, BGLAP, AC010335.1,
F11, GALNT7, MYEOV, KCNMB4, ATF1, AC026950.2, ENSG00000277143, STAG1-DT, LINC01139, IGHD3-9, NDEL1, TRBV7-1, PEBP4, LOC100129847, ENSG00000280262, RBFOX1, CABP4, RGS9, AC021422.1, RN7SL282P, PPP4R4, LOC105369995, LOC105375826, CABP7, ADAM30,
UPF3B, POU2F3-AS1, CCT8L1P, AC051619.4, SLC26A10P, G3BP1, SLC28A2-AS1, AP005131.1, ENSG00000216307, ENSG00000254333, ROGDI, RDUR, ENSG00000271949, RN7SL369P, ENSG00000268723, ENSG00000272546, SRXN1, SERPINB2, PSMA4, CTSO, SPATA22, AQP4, ENSG00000239881, PTBP3, ZXDC,
IQCF1, MEF2C, VPS13C, MED12, ENSG00000278543, AC016257.1, ENSG00000280274, ENSG00000254789, AC009292.2, FANK1, ENSG00000233713, DLG4, CINP, ENSG00000279068, ENSG00000236811, HNRNPH1P1, VEGFB, KMT2D, C12orf74, TRAJ32, LTB4R2, AC108673.2, ENSG00000249673, RNU6-579P, LOC101929566,
SP2, ZNF233, ARMC5, PGAM5, ENSG00000232807, ENSG00000279083, CPLANE2, KIT, ENSG00000231084, ENSG00000236341, LINC01447, AJUBA, LIN52, C2orf72, GABRG3, AC139493.2, ENSG00000273432, DNAJC6, UBASH3B, OSBP2, RFX8, AC007663.3, NPIPB8, ZFP91, LTB4R,
RNU6-37P, AL022313.4, ENSG00000270604, KCTD19, RNU6-179P, ENSG00000230080, CTRB2, RN7SL446P, ENSG00000238199, RCAN3, ZNF528, NMD3, DCLK3, PRH1, ENSG00000272269, PRR5L, USP18, AP001970.1, AL021393.1, SLC68A1, ENSG00000229816, ENSG00000234207, ENSG00000266973, RPL13P5, ENSG00000205488,
SPRYD7, SYP, AC009137.1, ENSG00000248134, RPL23AP97, LSAMP, ENSG00000230185, AP001107.2, MIR7-2, ENSG00000226068, HDX, CYP39A1, LINC00536, ENSG00000277737, ENSG00000277598, LPAR3, POLH, LOC107984851, CCAR2, ENSG00000235994, NCOA4, SANBR, APOA1, TSHZ1, ANKRD33B,
MARK3P1, CWF19L2, RN7SL81P, DPH3, ENSG00000225387, RPS10, LOC105375743, ENSG00000273291, AC011676.1, ENSG00000255965, ENSG00000234281, CDC123, LINC01605, TMA7, MIR7157, MT-TF, ENSG00000273088, ISG20L2, ZHX1-C8orf76, OTUB2, TRPC6, RNU6-541P, TADA2B, RPL39P28, ENSG00000253669,
ZKSCAN5, ENSG00000260668, ZFP42, HCAR1, ENSG00000235756, SSBP3, PIGK, SOX2-OT, AL050403.2, LINC00605, C5AR1, ENSG00000226658, AL358072.1, MIR3929, RNVU1-2A, FBRS, LINC02323, RTL6, ADIPOR1, COL16A1, ENSG00000172799, ATP5MFP7, AC021016.3, LINC02984, ENSG00000227711,
RPS6KA4, ENSG00000184844, AC015912.3, ARID1A, ENSG00000265451, TSTD3, PREP-AS1, GMPR, ELFN1, ENSG00000270591, AC005920.1, AL391645.1, C19orf12, ENSG00000249278, AC006055.1, TMEM47, ENSG00000214815, PML, MYPN, ENSG00000213612, ENSG00000242244, IDNK, GGT6, RNA5SP390, AC009831.1,
C16orf95, AC005692.2, PSME4, ENSG00000264958, MRPL54, FAM161B, ENSG00000259066, ENSG00000238254, WNT8B, TWSG1, ENSG00000238324, RN7SL794P, ENSG00000236018, RPPH1-2P, ENSG00000213650, ENSG00000279036, PARP12, ENSG00000283491, ENSG00000271576, ST8SIA6, SUCLG1, ENSG00000214646, KCNB2, RNA5SP491, MIR2278,
ENSG00000267952, ARL2BPP10, AC002480.4, LINC01783, RN7SKP85, ENSG00000251537, EPGN, ENSG00000278888, TDRD6, NR2C2AP, WASF1, ENSG00000255236, URAHP, ENSG00000280334, UPK1A, SAMM50, AC008406.3, NAPB, LOC102724511, CCDC110, VPS13A-AS1, ZNF829, AL390816.1, BPNT1, ENSG00000243014,
CCDC141, MAP2K1, LOC124904983, GSDME, ENSG00000277640, TEPSIN, RBAK-RBAKDN, ENSG00000275198, LOC105375750, ATG10, RNA5SP225, TLR5, SPTB, NFRKB, EPN1, AC090116.1, IFNA1, ENSG00000217825, ENSG00000220583, MIR6089, RPS27AP8, NELFA, UTP20, LOC124900316, ENSG00000132204,
ENSG00000188646, ENSG00000280603, CD151, AFM, ENSG00000224465, CNGA4, AC074032.1, DNAI2, NEGR1-IT1, RPRD1A, CTNS, AMIGO1, ENSG00000268744, ENSG00000280544, TRAPPC8, PCDH18, CRTC1, ENSG00000228027, GZMA, BBS1, TMEM202, FEZF2, NMNAT3, LOC100128362, FNTB,
GLYCAM1, KRTAP16-1, ZCCHC8, BIVM-ERCC5, SBSPON, ENSG00000232599, ENSG00000274864, MIR1266, ZNF354C, CALML4, PGBD2, CD163L1, NARS1, TMEM238, HCG27, RNU6-1284P, ENSG00000274310, FAT4, MYADML2, IFNWP18, PDCD6IP, ENSG00000262730, GFRA4, ENSG00000258125, LIX1L-AS1,
ENSG00000283586, WBP2, FDXACB1, RTL8A, ENSG00000248235, HADHB, LENG8, GPRC5A, AP005121.1, UQCC5, SACK1D, RTL8B, PNPLA8, GREM1, TCEAL1, NIPSNAP1, AC022150.3, ENSG00000228616, ENSG00000215482, PFKFB1, IFI44L, TAAR2, STX2, ENSG00000223650, LINC01278,
SNORA11B, RPL6P10, TBC1D10A, ENSG00000225807, ENSG00000279297, ENSG00000202344, C6, ZNF252P-AS1, PYCR2, FOSL2-AS1, DPP4, LPCAT2BP, PPIL2, ARMC10, TMEM167B, PHF21A, GRK6, C15orf40, AC005625.1, B3GNTL1P2, MTND1P15, FLRT2-AS1, DYRK4, POMP, OCIAD1,
AC132872.2, RACK1, PDF, SNORA24, RNA5SP89, ENSG00000274827, NPLOC4, ENSG00000268153, RAB3GAP1, KLHL26, ATL3, ENSG00000232096, IER3, MYEF2, FLJ13224, TMEM200C, ENSG00000251254, MIR618, ADPGK, LINC00334, LOC124903031, ENSG00000231744, AL133467.2, AC004817.3, CA5BP1,
ENSG00000268186, SIRT3, VN1R93P, AP005202.1, STING1, MIR5698, TTC7B, ENSG00000255960, LMNTD1, ABCF2P1, AC103564.1, DNPH1, SYT2, ENSG00000224161, TATDN3, ENSG00000257137, ENSG00000279543, ST7L, ALDOA, KRT8P33, RPL26P25, RPLP2, TUBA3GP, RNU7-195P, ENKUR,
AKAP1-DT, CTTN, SLC39A12-AS1, RNU6-306P, PGA5, SNX9, RN7SL168P, TLE1, GALNT7-DT, LOC102724551, MIR8066, CLDN34, SLC2A5, EIF2AK4, ENSG00000227001, ENSG00000240052, AC100778.2, GSN, BUB1B, PIN1P1, ATP11A, ENSG00000228848, ZDHHC19, ENSG00000276185, ENSG00000279227,
ENSG00000205464, ENSG00000260302, CASD1, NDST3, PPDPFL, CSAD, ZNF257, ADARB1, YBX2, AL133304.2, RPL6, AC005972.3, LOC101927018, ENSG00000237522, DTNB, AL360181.1, ITPR1-DT, OTULIN-DT, LINC03189, LOC124906382, ENSG00000270896, ENSG00000270868, EPCIP-AS1, TEX35, NCK2,
GTF2IRD2B, AHCYL1, SLC16A14P1, ENSG00000281808, RNA5SP405, ZNF541, SND1, RN7SL849P, ENSG00000232057, AKAP1, HSD17B3, LOC124903667, TIGIT, BSND, SH2D6, ENSG00000277994, AC005618.2, ENSG00000268804, LINC01270, DMKN, ENSG00000272752, KRT18P14, ENSG00000278964, SLC5A10, TMEM108,
LINC02716, CREBL2, SIRT4, CSF2RA, GLB1L2, ENSG00000243674, SLC25A6P1, CRACD, EPCAM, SMIM14-DT, RNPEP, PRDX3, AP003396.3, ENSG00000218536, MT-ND4L, STK16, ENSG00000227028, AC026474.1, IP6K3, MEIS2, LOC101927993, SNX9-AS1, LINC02028, AF233439.2, SSPN-AS1,
PRMT5-DT, OR1J1, DVL2, SSC4D, CRIM1, C1QTNF5, LIMD1, NOD2, PRKD1, EXD3, NME8, CACTIN-AS1, ENSG00000204188, SCDAL, SLC6A4, CDK11B, AKR1C1, ZNF711, IL17RA, WDR86, ENSG00000279610, VAV3, ENSG00000177738, MRGBP, ENSG00000253961,
F10-AS1, ENSG00000233045, ENSG00000279075, RPS3AP7, ENSG00000267737, F2RL2, ENSG00000276109, ENSG00000225650, MIR134, PRODHLP, ZNF875, NCS1, ENSG00000282732, PLEKHM2, YBX1P4, MLYCD, MEIS3P2, ZBTB2, GADL1, CEP83-DT, AC013472.3, ENSG00000236617, CNEP1R1, NDUFB9, CDK3,
AIM2, CCDC148, ESPNL, SYNPO2L, PRF1, ENSG00000278922, ENSG00000223349, ZFYVE27, AQP5-AS1, RDX, LOC392145, RPS6KB1, ZNF646, ASB5, CDYL-AS1, AL732314.6, ITGA11, MOGS, RARS2, AC093864.1, OPALIN, ENSG00000233547, GTF3AP2, DCBLD2, ENSG00000225850,
CNTFR-AS1, ENSG00000281501, TRIM52, INTS10, AC026320.1, CD47, ENSG00000213073, CROCC, SURF6, XIRP2, AC079070.1, ENSG00000272679, AP001469.1, HHLA2, ENSG00000216378, ENSG00000242073, LINC02029, HEXD, ITGB2, NT5C3AP1, RN7SL230P, LINC01435, POLE, CHST7, AL031848.2,
RN7SL832P, CHD9, RBMX, ENSG00000256906, AC027228.2, AL450344.1, DRD2, ENSG00000256737, ARCN1, ENSG00000234043, PIP4K2B, JADE2, UFC1, RPL37P6, LDHD, AL445288.1, TMEM100, ENSG00000260678, ENSG00000219298, SEPTIN7P3, MTMR9LP, ENSG00000225760, HACD2, PYY2, MASCRNA,
CATSPERD, COL20A1, MAIP1, MIR3143, LINC02328, RNU6-235P, ACE, TMEM117, TRAJ24, SULT1B1, MALRD1, A2MP1, ENSG00000226970, ABHD2, NCALD, ENSG00000236814, AC091133.1, NAPSA, VARS2, PM20D2, ENSG00000124593, LINC01497, SALL4P5, URGCP-MRPS24, MEIG1,
ENSG00000232633, EXOC6, ENSG00000272443, LINC02024, BRINP2, AC104461.1, ENSG00000248184, DAB1-AS1, LOC105370993, TUBA1A, CSNK1G3, TIPRL, HSPB2, ENSG00000250282, ABCA7, AC239800.2, DNAJB6P5, FZD10, LOC107984643, EHMT2, ENSG00000229931, MIR548AQ, PRDM2, ADAMTS19, HTR3C,
PHLDA3, HMGN1P9, AC135279.4, LINC02217, ENSG00000279011, FHIP1A-DT, LYPD6B, PPP3R2, SAP18P1, PAPLN, SRD5A1, RAB19, RLF, ENSG00000233531, OR5M3, ENSG00000214111, C2-AS1, ENSG00000262400, PANK1, DENND1B, BNIP3P8, ENSG00000219088, LAMTOR1, MIR3074, ENSG00000274922,
NUDT3, BCAT2, CRYL1, ENSG00000185041, NUCKS1, ENSG00000227241, RAB14, FBP1, AC087190.2, ENSG00000272523, RPS12P9, IQCJ-SCHIP1, ENSG00000237831, MIR933, TRPC6P8, CEP170, YBX1P7, ENSG00000169084, LINC03064, SCG2, LINC01276, AL353803.2, ENSG00000271959, MIR28, MIF4GD,
ENSG00000267147, AC133550.2, ARHGAP20, PGRMC1, RNU6-847P, GREM2, AL021707.8, ENSG00000230739, ENSG00000268187, ATP1B3, AC018685.2, LRRC53, ENSG00000224128, MYO7A, PRPF38A, ENSG00000227487, ACSM4, FNDC4, LERFS, RPL32P22, MAP1LC3A, ENSG00000273596, AL080276.2, ENSG00000280132, ENSG00000273154,
ZNF407-AS1, AC010719.1, PCSK4, MEX3A, NLRC3, RPL7P47, UNC93A, EPS8, LINC03152, PCDHA12, PDE7A, ENSG00000213735, PLCB1-IT1, MAP4K5, ENSG00000229048, HP, DDX11L10, IQGAP1, DHX32, CCNO-DT, GCLC, JCAD, LY9, SLX4, SIN3A,
AC090630.1, COX11, FNIP2, PLA2G10P1, HECW2-AS1, PMP22, LANCL1, MIR662, SLC27A3, OPRM1, SYNGR2, FAAP100, ENSG00000268685, ENSG00000241641, ENSG00000225122, MGAT4D, RASSF3, PACRG-AS1, AP003068.1, CDC42EP3, MYO7B, GNPDA2, LINC00528, MIRLET7D, KRR1,
GREB1, TUBB3, SNRNP25, ENSG00000268870, ENSG00000280407, ELAVL4, ENSG00000270874, DNASE1L3, ENSG00000254670, WDR97, ENSG00000251680, DPY19L2P1, ENSG00000268357, ERBIN, MBD4, ENSG00000260411, RPAP3, TTC34, ID1, ABHD16B, TRGV10, GDNF, MAPK13, UGT1A3, AL359764.1,
AC084125.1, LINC02210-CRHR1, ERCC1, GBP2, ZNF280A, RAET1E-AS1, ENSG00000245958, RABIF, AC139149.1, SETDB2, AC010333.3, STAT6, PAGE4, PEA15, LOC107987014, RBBP8, DNMBP, ENSG00000230682, ENSG00000271810, LPCAT4, FLYWCH1, MIR6715B, ENSG00000231728, YAF2, RGP1,
ENSG00000258633, TUBE1, AC090519.2, CDK18, TRIP12, KRT18P55, LSM12, FXNP2, DUSP16, ENSG00000267598, AL513320.1, SLC5A11, TACC1, ENSG00000267385, TEK, ENSG00000228721, EPB41L5, ENSG00000274114, ENSG00000225774, ENSG00000228335, MIR4801, HOXC13, DSCAML1, ENSG00000170089, DEGS2,
SS18L2, LOC105372430, YWHAG, AC051649.1, SOX21-AS1, ENSG00000258748, ENSG00000270343, CPPED1, CIDECP1, AP000547.3, FLNB, POLR2G, ENSG00000256937, HCN1, GABRA6, BSPRY, PITRM1, RN7SL811P, ENSG00000278181, ENSG00000230290, PERP, HCG11, AC021979.2, PLOD2, TFAP2E,
AL139120.1, PRSS59P, HRH3, RBBP8-AS1, SCN3B, ENSG00000212127, STMP1, MIR4642, IL26, RNU6-1243P, IBA57, AC107909.1, AC084262.1, LOC283299, RNF34, NRG2, ATP6V0D1, BYSL, ENSG00000279329, RBPJL, RYR1, AC087742.1, TMEM167B-DT, AL590302.1, CAB39P1,
SUN3, AGAP2-AS1, LOC124900407, RNU6-1294P, ZMAT4, TRIM21, USP41P, CYP2D8P, C8A, NRIP2, TMEM63A, MKNK1-AS1, AOC1, ENSG00000278480, RERE, MXD4, H2AZ1, RPL36AP21, DLL3, IL6R-AS1, DPY30, ENSG00000219930, CATSPERQ, ZNF326, NAMPTP1,
RNU1-52P, MSANTD3, LINC01283, FAM86C2P, VPS37D, AL049794.2, ENSG00000249255, PRKD2, ARMCX1, SYNE4, FAM151B, SMIM10L1, ELOC, SLC66A1, MORN5, AC009487.1, ENSG00000234169, ENSG00000219433, BIRC2, RRP1B, EEF1AKMT3, DMAC2, MIR96, GNB1, TRAJ49,
COL7A1, RAB4A-AS1, ZNF76, ABRAXAS2, AC025178.1, RGS11, ENSG00000258325, SCAT8, DIRAS3, PLXNB1, ST13, ENSG00000280359, PEX11B, METTL24, THOC5, TAFA4, DPH6, LCMT1, ENSG00000271600, INSIG1-DT, AC018521.2, ADGB, TUFM, NUDT19, ZNF598,
KRTAP5-14P, ZBED6, SOAT1, RN7SKP118, PIGG, AC091152.2, ENSG00000225762, DRD1, ENSG00000280188, AC068888.2, ENSG00000256627, RIOK3, SLC25A26, C3P1, AC005757.1, AC018866.1, NCF2, TRAV29DV5, ABHD17A, MAP7-AS1, ENSG00000225451, AC022916.1, APRT, MIR1256, IFRD1,
TSPAN33, ENSG00000267629, LOC124900886, ENSG00000269019, ENSG00000264538, SP9, MIR132, WHAMM, PSMC1P5, ENSG00000229497, ENSG00000238085, ZDHHC11, MSI2, CITED4, KDM2A, ENSG00000237517, ENSG00000274605, ADGRL4, FAM237B, AC090696.1, SLC22A3, AC026785.2, AC009054.2, ADAMTS15, MIGA2,
GADD45G, EPHA7, H3C13, ESF1, OSTCP3, TCF4, PMM1, MIR6790, AC090510.3, CCDC18, ENSG00000257935, RAB12, DGKZ, AC012513.1, ATG16L2, ENSG00000230398, BMP1, CTSB, BMP2, MIR154, ENSG00000258989, AP001007.2, ENSG00000270902, RNA5SP379, RNF223,
MIR5708, ENSG00000233090, C3orf70, KIAA1755, ENSG00000251131, CYP21A1P, MT-CO1, FBXL5, ENSG00000281880, SORCS3, LINC02957, P2RX5, FCHSD2, ENSG00000279296, AC010273.2, ENSG00000268790, EEF1AKMT2, ENSG00000272053, KCNMB3, AC017006.1, RN7SL570P, SNORD46, SCAND3, MAN2C1, TMEM25,
C6orf47, AL391262.1, LOC124900564, RAD23A, LOC100129844, ENSG00000282968, DHX36, KCNH3, MIR4276, ENSG00000270695, LOC105274304, AC027801.3, AC011601.1, CYCTP, AC100774.1, LINC00933, TLX1, WASH3P, ZFYVE21, PRKAR2A-AS1, LGALS9C, CASC2, CDC34, TRIM4, SLCO2A1,
ANKFN1, ENSG00000272455, C1QTNF8, RNU6-414P, MMP25, WIPF1, LOC124900540, TMEM131, STOX1, AC125807.2, MEPCE, NFKBIA, IL6-AS1, COQ5, STXBP5-AS1, ZNF7, ENSG00000199415, AC006581.2, AKAP17A, RNF8, LINC00589, AL450468.2, AR, GPR34, ZMAT2,
FBXO41, COL11A1, AC130371.2, ECE1, IFT57, DUSP15, AC099524.1, ALDH1A1, SETD9, ENSG00000265262, Z97205.1, ENSG00000250613, ZNF18, H2BC27P, ENSG00000279513, LOC102723878, TTLL3, LOC101929269, C17orf113, ENSG00000248375, FXYD4, SNORD34, AC002064.2, TAP1, HNF4A,
MBLAC2, ADAMTSL5, BABAM2-AS2, LINC03020, ENSG00000201010, UROD, S100A7, OR10AF1P, ENSG00000176933, ENSG00000213560, LLPH, FAM133B, ELP3, SIKE1, ENSG00000254760, GIT1, AP001178.2, RHEB, ENSG00000273767, NCOA5, MMRN2, ENSG00000234513, KLHDC2, NPIPB2, ZDHHC1P1,
FBLN2, AC123912.2, ZNF492, PURB, ENSG00000279430, SOD2, SMIM13, DNTT, FZD2, GGCTP1, AASS, CEACAM19, BMAL2-AS1, SPPL2B, ENSG00000260233, ENSG00000271173, ENSG00000203709, TCF23, PTPN14, RRP36, MEST, POU5F1, AC245140.2, AL136309.4, ZNF653,
COA6-AS1, MTND4P28, RNU1-36P, RPL27, AC091153.2, AC018653.1, AL137002.1, RPS23P3, ENSG00000220986, ZNF843, C1GALT1P3, ENSG00000238108, LINC02139, RABL2A, ENSG00000267348, ARL5A, ADIPOQ, SCML2, AHR, FAM86HP, MTAP, MGAM2, LOC101929053, OR52H2P, AC068790.9,
RNA5SP234, EIF2S3, ENSG00000253852, ENSG00000278572, ENSG00000250347, LRCH2, ENSG00000250517, PSMD10P3, ENSG00000230328, CEBPB, ENSG00000187870, ENSG00000260123, SPATA8-AS1, ENSG00000252284, GOLPH3L, LOC102724135, ENSG00000228124, DHODH, LSM4, AC008764.2, KCTD6, PCDHB4, KRT7, RRP7BP, RN7SL840P,
SHOC1, SNORA57, RNU1-132P, HYOU1, EPO, CEP295NL, GON7, FAM225A, ROCK2, HCST, ENSG00000225185, ADGRB1, ENSG00000260104, THAP12, ENSG00000259799, RPL7AP32, LOC124904963, SCML1, MAT2B, ZBTB42, MIR6080, LOC105370969, ENSG00000254225, C8orf58, MRO,
LIPT2, TAF12, USF1P1, OVOL2, AP001363.2, PDK1P2, ENSG00000250304, KLK2, CYBB, TKTL2, JAM3, ENSG00000213403, ENSG00000283321, ENSG00000237586, NEUROG2-AS1, TEX10, ENSG00000242387, ENSG00000225858, ENSG00000214121, RNU6-715P, PSMA3-AS1, ALX4, POLE4, ENSG00000283554, AC092068.1,
ZWILCH, RPL21P18, RPS29P22, LLPH-DT, AL162253.1, PRXL2C, CASP6, BTF3P14, ENSG00000277670, ENSG00000274322, AMANZI, ENSG00000248861, SNORA21B, SDC3, AL162384.1, ZNF772, NSMCE1, CDC23, CST13P, FAM124B, HOXC4, LOC124900377, GNAI2, DXO, AC084116.2,
ENSG00000273249, ENSG00000241947, LOC100129774, ENSG00000233109, ENSG00000264714, AC003986.3, ENSG00000256159, RNU2-42P, AC009951.5, KIF23-AS1, SACK1A-AS1, PHLDA1-AS1, RPS12P6, NECAB2, AC022960.2, MAPK1IP1L, P2RX4, GCSIR, LINC02579, KISS1, NOMO2, GRAMD1A, AC093459.1, AMDHD2, SPATA2L,
PLS1, STARD4-AS1, TEX101, STOML3, PSMA8, LINC01806, ENSG00000279237, ENSG00000261604, TAF1B, MAL2, PIP5KL1, LOC119746555, GPC2, ENSG00000241946, ENSG00000270381, LINC02202, SNORD114-28, ENSG00000283273, TMEM156, DUSP13B, ENSG00000251437, RO60, AP001180.2, RPL31P28, LOC100128079,
RN7SL464P, NUGGC, ENSG00000272298, SNU13, MARVELD1, LOC124900452, MIR5688, S100A16, SLC25A18, ZPBP2, AC011511.3, ENSG00000266013, ENSG00000180385, DNAJC9-AS1, NSD1, ENSG00000224556, MUC6, YY1, ENSG00000267120, LOC100130602, LINC01144, AC009487.3, METTL27, MTCO3P16, ADGRL1,
LINC01502, MTCL3, ENSG00000260837, RNU6-120P, ENSG00000259899, SIRPB2, NBEA, ZNF292, ACTN1-DT, AC010551.1, AC005841.1, IRAG1-AS1, OASL2P, ENSG00000220730, UBA1, RHOQ-AS1, ZNF592, ENSG00000259246, LINC01433, TRIM80P, LINC02610, WWTR1, ENSG00000278863, RNU6-930P, ENSG00000255159,
ENSG00000254812, AC037441.2, LOC101929270, SNORD50B, CTNNA1, ENSG00000277577, ENSG00000230154, ENSG00000231513, ENSG00000279376, AP001266.1, NMU, ENSG00000272172, VPS53, Z82173.1, ENSG00000260658, MUC17, MRPL48, ENSG00000256073, CIMAP3, DSEL, ADM2, VPS4B, CPXM1, MIR3182, ENSG00000235280,
DIO1, LITAFD, ENSG00000249028, AGTRAP, MIR4435-2, ENSG00000279952, ENSG00000244036, DHPS, LINC01762, LRRC49, SNORA31, INTS11, MT1JP, ENSG00000240404, AMN1-AS1, AC106782.5, CKAP2-DT, COMMD7, WIPF2, RNU6-913P, AC112721.2, NR4A1, RNU6ATAC18P, IGLV5-45, ZNF280B,
ENSG00000230757, RHOT1P1, PAOX, AC025048.1, ENSG00000224896, LOC101927769, LINC00477, NRK, NDUFB2, RNU6-166P, PPIAP58, ENSG00000232486, DYSF, PRM1, GMEB1, MIR3142, MED28-DT, LOC730338, DDX18, ENSG00000187952, SRRM4, IRS2, NFU1, LMO2, MIR181C,
MEN1, PORCN, NKX1-2, STYX, MS4A7, PRAMEF20, LGALS1, LOC105371129, AC007991.3, MIR5591, COL1A1, ENSG00000253395, ENSG00000242756, ENSG00000256385, GRWD1, HPS5, EDA, MIR1587, ENSG00000213770, CEP44, ENSG00000214106, CLIC3, H2BC16P, ENSG00000203441, IPO8P1,
LINC00578, NOG, EMP3, DDHD1, ENTPD4, TRIM32, AC015917.2, AP000426.1, ENSG00000243961, MUC12-AS1, KCNG2, ENSG00000283176, MTARC1, NYAP1, MN1, GCC2, ALCAM, PTCH2, AL078612.1, CYC1, NMUR1, ENSG00000264527, LUZP1, KIR2DL4, BNIP3P1,
CCDC33-AS1, LOC124901405, C1orf105, SPINK4, AC046195.2, STUM, RAMP2-AS1, EXOC3L4, ENSG00000225422, SGCZ, TTC39C-AS1, AC123768.2, DPYD-AS2, KCNK9, ENSG00000258934, AL049536.1, NKAIN2, LINC00609, CNTNAP2, ENSG00000250264, RNU7-10P, TAF1, ENSG00000271113, SMTN, RNU5A-8P,
AP001189.4, RNU2-58P, LRRC63, FBXO40, CSRP1-AS1, AL158817.1, RN7SKP288, POLR3F, ENSG00000257514, ENSG00000279388, ARHGEF38, KCNJ2-AS1, UBE2A, RPL12P40, LINC00517, ENSG00000273252, ENSG00000267559, EPHA2, TAX1BP1-AS1, TRBV22-1, RNU2-27P, ENSG00000269590, FAM149DP, LOC124900372, AP000943.1,
PRKCA, ODF2L, AC004869.2, CSPG4, ENSG00000224647, INO80E, ENSG00000215380, LOC124902629, PSRC1, OAZ3, UFD1, ABCC12, POLR2K, CHID1, ENSG00000231032, LINC02763, LINC02846, C5orf47, TSPAN15, ENSG00000227713, UQCRC2, DNAJB12, TRAV9-2, PIKFYVE, RN7SL665P,
CYKILR, RMND5B, ENSG00000282501, AC073610.2, AMZ1, PPFIBP2, B3GNT2, RHBDL2, COPS3, DOCK2, CEP72, SLC4A1AP, RNA5SP301, TIMM50, MIR106B, ENSG00000281641, IGLV3-7, Z93241.1, AC004522.3, ENSG00000231276, PRSS53, ENSG00000231265, MIR1272, CABP1-DT, AC114877.1,
RN7SL98P, ENSG00000108958, HEXA, RN7SL319P, CLTB, JAKMIP2-AS1, LINC01072, RNA5SP152, ANKRD40CL, U73169.1, LINC01779, RIC8B, ENSG00000264575, LOC105370777, TIA1, KCNE1, ENSG00000260404, UNC45B, CA5B, UBE3D, KRTAP9-1, ILRUN-AS1, ENSG00000227383, RNA5SP490, ENSG00000159239,
CNTROB, PSMD3, MIR3659, RNU6-800P, AC003681.1, PUM1, HUWE1, CLPTM1L, DBH, VPS8, AC007099.2, ENSG00000236478, CFAP206, PHOX2A, C17orf67, NCAN, RNU2-48P, E2F7, ENSG00000241539, STRN3, PARD3B, AL136439.1, FOXN4, KLKP1, EMC7,
DRC3, AC073321.1, PRR19, SMIM9, EXOC5, MIR7150, FAM13A, HNRNPA1, CCT3, EFS, AC013724.1, EVA1A-AS, OR6K6, ASIC4, AC087388.1, SUMF2, ITIH3, GIRGL, ENSG00000267422, LINC02105, H1-1, ENSG00000275038, MIR583, ENSG00000251284, MACIR,
CNTN4-AS2, CFAP298-TCP10L, ENSG00000216657, CDC20, STK17B, LOC124904048, LINC00489, AC008808.1, LINC02123, RNU6-73P, LIFR, ENSG00000243766, FYB1, PHKA2, RN7SL575P, ENSG00000177337, TRAJ39, ENSG00000270996, DNAJB13, ENSG00000280431, CBY1, AC087239.1, ENSG00000258917, MANSC4, TEDC2,
IL12A, ENSG00000227803, PHLDB3, SRSF12, ENSG00000279689, ENSG00000251026, LOC101927847, PSMB6, PDXP, ENSG00000277171, CRACR2B, L3MBTL4-AS1, COPE, FEM1A, ENSG00000259753, ARRDC1, PPA2, POM121L2, MIR125B1, AC091917.1, ENSG00000255921, ENSG00000275871, ENSG00000279936, ERCC6, LOC100128939,
MIR6859-4, RN7SKP213, PPP1R37, SNAPC1, SMIM5, ENSG00000233915, ENSG00000181819, FBXL16, RXYLT1, HSPE1P26, AC090844.2, LINC02932, FUCA2, LINC01913, GDE1, YRDCP1, ENSG00000265794, CSRP2, AC100788.1, C10orf67, ZCCHC12, CORO1C, LOC124902769, ENSG00000236703, RPL5P11,
COX10-DT, INSRR, RNU6-863P, ZNF213, TTC36-AS1, ENSG00000240429, ENSG00000214041, RNU6-392P, ENSG00000234927, ENSG00000256852, TPCN1, CTSE, ADGRE3, ALG5, AL353803.5, KBTBD2, ENSG00000267179, UFSP1, RPS6, HNRNPA1P57, EML4-AS1, ENSG00000233203, SYTL4, SFRP1, TSNAX-DT,
LRRC27, MLLT1, ENSG00000220204, MIR193B, ENSG00000259348, AC010327.5, ZBED11, PTPRD-AS1, IGSF9B, AC090457.1, MIR6735, ENSG00000230101, ENSG00000244573, ZNF785, ENSG00000261313, TXNDC12, RPL9P12, TOX-DT, ENSG00000229486, DPYSL5, LEMD1, ENSG00000280338, LOC105372424, AC016405.2, ENSG00000262583
